Charcot-Marie-Tooth disease axonal type 2X
Xenopus tropicalis, Alliance of Genome Resources disease annotations

A Charcot-Marie-Tooth disease type 2 that has material basis in homozygous or compound heterozygous mutation in the SPG11 gene on chromosome 15q21.

Identifier: DOID:0110176
Synonyms: Charcot-Marie-Tooth disease, autosomal recessive, type 2X; Charcot-Marie-Tooth disease, axonal, autosomal recessive, type 2X; CHARCOT-MARIE-TOOTH NEUROPATHY, TYPE 2X; CMT2X
Parent terms: is a Charcot-Marie-Tooth disease type 2; is a autosomal recessive disease
Evidence codes: IEA electronic annotation

Associated genes (1):
- spg11 (SPG11, spatacsin vesicle trafficking associated): implicated via orthology, IEA based on SPG11 (Hsa)
